Organism: Gallus gallus
Source: miRDB v6.0
Method: targets predicted by MirTarget, scored from 50 to 100; a score above 80 is most likely real

Predicted targets, score 80 to 90 (5):
- DFFB (DNA fragmentation factor subunit beta)
- IRX2 (iroquois homeobox 2)
- LYRM2 (LYR motif containing 2)
- STON1 (stonin 1)
- TTC39A (tetratricopeptide repeat domain 39A)

Predicted targets, score 90 to 100 (1):
CRLF3

Transcript models since retired from RefSeq, score 80 or more (6):
- XM_419550
- XM_015283742
- XM_015278010
- XM_015278011
- XM_015283741
- XM_015278009

microRNA: gga-miR-1732
